Organism: Homo sapiens
Source: Probes & Drugs

Targets (77):
- ABCB11 (ATP binding cassette subfamily B member 11): biochemical pActivity 4.43
- ADORA3 (adenosine A3 receptor): biochemical pActivity 4.67
- ADRA1A (adrenoceptor alpha 1A): antagonist; biochemical pActivity 8.1; cellular pActivity 6.83
- ADRA1B (adrenoceptor alpha 1B): biochemical pActivity 7.01
- ADRA1D (adrenoceptor alpha 1D): biochemical pActivity 7.12
- ADRA2A (adrenoceptor alpha 2A): biochemical pActivity 5.44; cellular pActivity 6.06
- ADRA2B (adrenoceptor alpha 2B): biochemical pActivity 5.77; cellular pActivity 7.17
- ADRA2C (adrenoceptor alpha 2C): biochemical pActivity 7.29
- ADRB1 (adrenoceptor beta 1): biochemical pActivity 5.23
- ADRB2 (adrenoceptor beta 2): biochemical pActivity 4.72
- CACNA1B (calcium voltage-gated channel subunit alpha1 B): cellular pActivity 5.05
- CACNA1C (calcium voltage-gated channel subunit alpha1 C): cellular pActivity 4.94
- CHRM1 (cholinergic receptor muscarinic 1): biochemical pActivity 6.16; cellular pActivity 7.04
- CHRM2 (cholinergic receptor muscarinic 2): biochemical pActivity 6.35; cellular pActivity 6.85
- CHRM3 (cholinergic receptor muscarinic 3): biochemical pActivity 5.77; cellular pActivity 7.1
- CHRM4 (cholinergic receptor muscarinic 4): cellular pActivity 7.46
- CHRM5 (cholinergic receptor muscarinic 5): cellular pActivity 7.35
- CYP1A2 (cytochrome P450 family 1 subfamily A member 2): biochemical pActivity 4.8
- CYP2D6 (cytochrome P450 family 2 subfamily D member 6 (gene/pseudogene)): biochemical pActivity 5.45; cellular pActivity 5.4
- CYP3A4 (cytochrome P450 family 3 subfamily A member 4): biochemical pActivity 4.7
- DRD1 (dopamine receptor D1): biochemical pActivity 6.84; cellular pActivity 6.1
- DRD2 (dopamine receptor D2): biochemical pActivity 6.41; cellular pActivity 6.62
- DRD3 (dopamine receptor D3): biochemical pActivity 6.96; cellular pActivity 7.1
- FFP: biochemical pActivity 4.16
- FTL (ferritin light chain): biochemical pActivity 4.6
- GHSR (growth hormone secretagogue receptor): biochemical pActivity 4.72
- GSTP1 (glutathione S-transferase pi 1): inhibitor
- HRH1 (histamine receptor H1): biochemical pActivity 7.18; cellular pActivity 7.54
- HRH2 (histamine receptor H2): biochemical pActivity 6.14; cellular pActivity 5.7
- HRH3 (histamine receptor H3): biochemical pActivity 5.42
- HTR1A (5-hydroxytryptamine receptor 1A): biochemical pActivity 8.3
- HTR1B (5-hydroxytryptamine receptor 1B): biochemical pActivity 8.3
- HTR1D (5-hydroxytryptamine receptor 1D): biochemical pActivity 8.3
- HTR1F (5-hydroxytryptamine receptor 1F): biochemical pActivity 8.3
- HTR2A (5-hydroxytryptamine receptor 2A): antagonist; biochemical pActivity 7.08; cellular pActivity 7.17
- HTR2B (5-hydroxytryptamine receptor 2B): biochemical pActivity 8.3
- HTR2C (5-hydroxytryptamine receptor 2C): antagonist; biochemical pActivity 6.28; cellular pActivity 7.61
- HTR3A (5-hydroxytryptamine receptor 3A): biochemical pActivity 8.3
- HTR3B (5-hydroxytryptamine receptor 3B): biochemical pActivity 8.3
- HTR4 (5-hydroxytryptamine receptor 4): biochemical pActivity 8.3
- HTR5A (5-hydroxytryptamine receptor 5A): biochemical pActivity 8.3
- HTR5BP (5-hydroxytryptamine receptor 5B, pseudogene): biochemical pActivity 8.3
- HTR6 (5-hydroxytryptamine receptor 6): biochemical pActivity 8.3
- HTR7 (5-hydroxytryptamine receptor 7): biochemical pActivity 6.9
- IMPA1 (inositol monophosphatase 1): biochemical pActivity 6.35
- KCNH2 (potassium voltage-gated channel subfamily H member 2): biochemical pActivity 5.69
- KCNJ5 (potassium inwardly rectifying channel subfamily J member 5): antagonist
- KCNJ6 (potassium inwardly rectifying channel subfamily J member 6): antagonist; biochemical pActivity 4.4
- KDM4E (lysine demethylase 4E): biochemical pActivity 4.4
- KMT2A (lysine methyltransferase 2A): biochemical pActivity 4.8
- LEF: biochemical pActivity 4.55
- LMNA (lamin A/C): biochemical pActivity 4.9
- MAPT (microtubule associated protein tau): biochemical pActivity 4.95
- MC3R (melanocortin 3 receptor): biochemical pActivity 4.56
- MC4R (melanocortin 4 receptor): biochemical pActivity 4.48
- MEN1 (menin 1): biochemical pActivity 4.8
- MTOR (mechanistic target of rapamycin kinase): cellular pActivity 4.7
- NPSR1 (neuropeptide S receptor 1): biochemical pActivity 5.2
- OPRK1 (opioid receptor kappa 1): biochemical pActivity 5.39
- OPRM1 (opioid receptor mu 1): biochemical pActivity 5.72
- PMP22 (peripheral myelin protein 22): biochemical pActivity 4.42
- PSMA6 (proteasome 20S subunit alpha 6): biochemical pActivity 4.91
- REP: biochemical pActivity 4.88
- RORC (RAR related orphan receptor C): biochemical pActivity 4.47
- ROS1 (ROS proto-oncogene 1, receptor tyrosine kinase): biochemical pActivity 6.0
- SIGMAR1 (sigma receptor chaperone 1): cellular pActivity 6.06
- SLC22A1 (solute carrier family 22 member 1): cellular pActivity 4.71
- SLC6A2 (solute carrier family 6 member 2): inhibitor; biochemical pActivity 7.42; cellular pActivity 7.16
- SLC6A3 (solute carrier family 6 member 3): inhibitor; biochemical pActivity 5.66; cellular pActivity 5.61
- SLC6A4 (solute carrier family 6 member 4): inhibitor; biochemical pActivity 9.62; cellular pActivity 10.06; drug target
- TBXA2R (thromboxane A2 receptor): cellular pActivity 4.99
- THPO (thrombopoietin): biochemical pActivity 4.9
- THRB (thyroid hormone receptor beta): biochemical pActivity 5.35
- TIMM10 (translocase of inner mitochondrial membrane 10): biochemical pActivity 4.42
- TP53 (tumor protein p53): biochemical pActivity 4.6
- TPR (translocated promoter region, nuclear basket protein): biochemical pActivity 5.47
- TSHR (thyroid stimulating hormone receptor): biochemical pActivity 5.65

Compound: CLOMIPRAMINE
